Organism: Homo sapiens
Source: Alliance of Genome Resources disease annotations
Evidence codes: IAGP association of genotype and phenotype

Associated genes (1):
- RETREG1 (reticulophagy regulator 1): implicated, IAGP

Disease: hereditary sensory and autonomic neuropathy type 2B
A hereditary sensory and autonomic neuropathy type 2 characterized by early childhood onset of distal sensory impairment that has material basis in homozygous mutation in the RETREG1 gene on chromosome 5p15.
Identifier: DOID:0070150
Synonyms: hereditary sensory and autonomic neuropathy, type IIB; HSAN2B; RETREG1-RELATED CONDITION
Parent terms: is a hereditary sensory and autonomic neuropathy type 2
